cell volume homeostasis (GO:0006884)
Rattus norvegicus, miEAA, GO Annotations indirect mature

microRNAs (1):
rno-miR-92a-3p
